Organism: Rattus norvegicus
Source: Gene Ontology annotations
Aspect: biological process
Evidence codes: IBA biological aspect of ancestor; IEA electronic annotation; ISO sequence orthology; ISS sequence or structural similarity; NAS non-traceable author statement

Genes annotated directly (5):
- Oprl1 (opioid related nociceptin receptor 1): involved in, ISO
- Dlgap2 (DLG associated protein 2): involved in, NAS PMID:9286858
- Pnoc (prepronociceptin): involved in, IBA; IEA; ISO
- Kif1b (kinesin family member 1B): involved in, ISS; ISO
- Pten (phosphatase and tensin homolog): involved in, ISO

Genes annotated directly: acts upstream of or within, ISO (7):
- Cacna1a (calcium voltage-gated channel subunit alpha1 A)
- Arid1b (AT-rich interaction domain 1B)
- Tmod2 (tropomodulin 2)
- Vdac3 (voltage-dependent anion channel 3)
- Vdac1 (voltage-dependent anion channel 1)
- Camk4 (calcium/calmodulin-dependent protein kinase IV)
- Drd2 (dopamine receptor D2)

GO term: neuron-neuron synaptic transmission
The process of synaptic transmission from a neuron to another neuron across a synapse.
Identifier: GO:0007270
Parent terms: is a chemical synaptic transmission
